Compound: VACCINE
Species: Homo sapiens
Database: DGIdb

Targets (11):
- MLANA (melan-A): NCI
- TG (thyroglobulin): NCI
- HP (haptoglobin): NCI
- PTGS2 (prostaglandin-endoperoxide synthase 2): NCI
- CSF2 (colony stimulating factor 2): NCI
- FGFR1 (fibroblast growth factor receptor 1): NCI
- IL27 (interleukin 27): NCI
- TICAM1 (TIR domain containing adaptor molecule 1): NCI
- PTPRC (protein tyrosine phosphatase receptor type C): NCI
- EPCAM (epithelial cell adhesion molecule): NCI
- NPY (neuropeptide Y): NCI
